SP7 (Sp7 transcription factor)
Homo sapiens, ChIP-Atlas target genes

Method: ChIP-seq peaks within 1 kb of the transcription start site, averaged over public experiments; at most 1,000 genes are listed

Genes ranked by mean peak score (1000):
GBA1, CMC2, STAT6, BRWD1, DERL1, LRP6, OTULINL, C10orf105, RABGAP1L, MYBPHL, SYNE3, CPN2, POLR2J3, PAXBP1, CAMKK1, RBFOX2, KAZN, LY6G6D, NDUFS7, AXL, SIX1, PAFAH2, CCNI, TNK2, MTF2,
KCNMA1, NUF2, HOXB13, TRAF3IP2, DISC1, ITGB3BP, EFCAB7, ZNF790, HES1, CASC3, PIK3R3, VWA7, CACHD1, HOXB4, SLC25A12, DCLK1, VMAC, NDUFA11, CELF2, STX16, SERTAD4, PRKRA, PJVK, ZNF335, NDUFS3,
KBTBD4, TBC1D22A, GLTPD2, TSHZ2, NME1-NME2, NME1, RPL27, TMEM267, STAT3, TCF3, ZMPSTE24, UBE3B, WASF2, SPAG9, NOP16, HIGD2A, BACH1, STX4, ATAD2, RBM42, UBC, CAST, MYOM2, OTUD7B, ITFG2,
SF3A3, GTF2H4, ITPKC, COQ8B, ADGRF4, REXO4, RBL1, RAI14, SYNCRIP, ZBTB45, CMKLR2, DUSP6, VANGL1, SLC24A1, INTS14, ALDH3A2, WASHC2A, CZIB, TRIP4, SMG7, HEXA, SMAP2, TMEM259, KCTD9, GUK1,
CDCA2, SUPT7L, SLC4A1AP, GTF2H2C, SMG8, CNTROB, AURKAIP1, ZNF829, ZNF568, ECE1, WASHC2C, ERBB3, GABARAP, KDM5C, MICALL1, GTF2H2C_2, MSX2, PPP5D1P, CALM3, AP1G1, PEX3, ADAT2, RPS26, ZNF529, ZNF382,
POLR3B, RCAN1, TMEM255A, ZFP30, ZNF436, LY6K, CFAP20, ZNF233, AJUBA, TRDMT1, SPOP, NUP155, USP30, MED23, INKA2, DDX20, HOXB9, CHRNA9, PKDCC, SETD1A, GABPB2, UBAP1L, RTTN, ZNF503, MRPS31,
LAMP1, TSLIG3C, SAMD4B, ABHD2, CCDC198, GPR137, UBE2Q1, SLC25A53, RCAN2, ETV4, GOLGA3, CCDC97, TMEM242, HNRNPH2, RBBP5, FRA10AC1, RPL37, GTF2H2, TUT1, DCP1B, ZKSCAN2, WDR36, TMEM222, SEMA6A, ATXN7L2,
TFPT, PRPF31, FBXO27, ZNF302, TRMO, HEMK2, TSC22D4, KDM3A, GNA13, IL17F, NEK2, FOXJ3, CSNK1E, ZNF292, DMAP1, KMT2D, UROS, PSMD8, BCCIP, TNPO3, TBC1D1, KIAA0319, TSC1, ILF3, GFI1B,
SFSWAP, SELENOH, USP6NL, SLC35E2B, PSMF1, MAST4, GNB2, ATAD3A, UACA, CLTC, TEFM, MAP4, DYRK1B, SLC25A16, TXNIP, SLC33A1, FLOT1, MTRFR, CORO1C, ARHGAP28, TXLNB, TRIP6, CCDC174, KPNB1, PPP6R1,
HAUS5, TMEM41A, RNF125, SNAP47, JMJD4, LSR, CREM, ZNF571, ZNF540, ZNF674, S100A2, CAPNS1, PCBP2, SRCAP, LOC730183, TBC1D9, POLG, ZSWIM7, TTC19, RELT, DSTYK, PAK4, ADGRE5, SOWAHC, SEPTIN10,
GOSR2, CALM2, ATP8B2, BRPF1, PUM2, EIF2D, ARFGEF2, KDM5A, CCDC77, FZD1, FRAT1, BRD7, FAM227B, DTWD1, YJU2B, ZNF383, PAF1, CABIN1, SIRT6, PIM1, CCDC88A, ANKRD24, FAM168A, CLCN3, TTC4,
SSBP1, CACYBP, USPL1, HMGB1, PPIP5K2, MAGOHB, GIN1, ZBTB40, RPS19, MRPL39, SOX8, MRPL55, LMF1, DRG2, ASH1L, DPP9, AP3S2, ALDOA, ZSCAN30, DNAJB12, LOC101928841, ZNF780A, MAP3K21, GABARAPL1, IPO13,
HAGH, FAHD1, RFX1, NOTCH2NLC, NDUFA2, IK, G0S2, C15orf62, HSPE1-MOB4, HSPE1, HSPD1, DDX41, ADPRHL1, VPS33A, TMEM248, ATG101, TARS1, ANP32E, RPL5, SKIDA1, GTPBP3, CPPED1, NFYC, RNF150, DYNC2I2,
BRF2, CCAR2, WHR1, DXO, C17orf75, ACVR1, ENDOV, ZNF165, BMS1, ARHGEF1, PRKAR1A, UBE2B, TSFM, CDKL3, TRMT2A, TRIB1, RANBP1, CFAP298-TCP10L, CFAP298, METTL9, ZCCHC24, DRC8, DDIT4, DCP1A, ANGPTL2,
UBB, ZNF566, TIPRL, DCAF10, KIAA1217, BRMS1L, CCDC59, NEURL2, DNAJC6, CTSA, PCID2, CUL4A, BLOC1S2, ARID3B, BSDC1, CNIH3, ZSCAN4, SMARCD2, MVK, WDR74, PRPSAP1, CDIPT, NR2F1, CHMP7, ZNF408,
KDM1A, IPO4, ARHGAP1, LRRC59, LMNA, SLC30A10, IGF2BP3, BMERB1, HOXA4, EIF1AD, BANF1, TBC1D13, RELL1, HLA-DQA1, SLX9, PAIP2, MAN2C1, RCCD1, LYPD5, BRD2, TCEANC, SRFBP1, COLEC12, FITM2, PLD6,
NDUFB3, HYCC2, AMOTL2, WTAP, SPACA6, SOD2, CSNK1D, NOL12, CIMIP5, WDR62, TTC23L, THAP8, HNRNPA0, H4C4, HMGA2, MIS18A, KLF7, METTL1, EEF1AKMT3, RPS4X, HECA, TOMM22, MYO9B, HAUS8, WWOX,
KDM8, CCNL1, CCNG2, COQ8A, ANXA7, LZTS3, PARL, PEPD, NOL8, DNAJC28, DHDDS, CENPP, RAD52, PSTK, RBM28, HES4, ASB1, MRPL48, NR1H2, ZNF576, IRGQ, BLOC1S1, NCAM1, MRPS18C, HELQ,
SNRPD3, PDE12, GUCD1, TRAPPC9, PIK3CB, VPS52, RPS18, MCOLN1, CSTF2T, TM9SF4, ACBD3, YARS1, S100PBP, PDXDC1, VPS13B, UTP3, RPS12, RSRP1, ISCA1, RPS14, PFDN4, TMBIM6, PLD3, C19orf47, VDAC2,
SELENOW, SECISBP2L, FRAT2, ECH1, PEMT, PRKAB2, MRPL27, GMNN, EME1, CLMN, CHD1L, SNRPB, SLC35A4, KCNK10, APBB3, EFTUD2, DNAAF19, VGLL4, HINT3, EIF5A, ST6GALNAC2, FUS, RAB11B, MRPS15, KAT6A,
MRM3, GLOD4, KBTBD7, H4C3, H4C15, H4C14, CHEK1, TDRKH, RRAS2, ISG20, IQCH, CYTH1, AAGAB, MEF2A, HUS1, CREB5, ZNF274, PTCH1, PAK1IP1, C6orf52, RAB3IL1, IFNAR1, ZNF3, TMEM18, MEMO1,
COQ3, CACTIN, BAG6, PHF3, STX18, COPS7A, UCHL5, RPS7, RO60, NUP188, DOLK, TOR1AIP1, KANSL3, ERAP1, COG2, RSPH3, PRRC2B, DHX40, TATDN3, NSL1, LTA4H, GARIN5A, EMC10, AGTPBP1, ZER1,
RMND1, DCPH1, RHOBTB1, RAB11A, NMNAT1, LZIC, DNAJB7, CDK5RAP1, BCL9, SURF6, NAGK, C11orf97, ARNT, PEAK1, HMG20A, SMG9, PDE4A, SLC11A2, MED11, HOXA9, HCFC2, GLT8D2, LZTR1, INO80C, SNAPC5,
GTF3C6, DPY19L4, NOTCH2, ZNF181, NUDT18, CCNE1, ZC3H6, TGFB3, RFFL, NOC4L, MLEC, DDX51, ZNF839, C2CD5, MPI, ZSCAN25, SYT14, PKIB, SUPV3L1, ZNF48, XPNPEP3, TPR, ST13, ODR4, MLF2,
MEF2C, CNPY3, TMEM101, UBE2I, TVP23B, HTR3A, STON1, LNPEP, GNAL, FAAP24, CEP89, USP15, RRP15, RNF220, INTS10, GPRC5A, STRADA, SMG5, SIRT4, PRMT2, HDAC2, ID2, ANKRD36C, ZNF461, VPS26C,
MDM2, CDIP1, SRSF7, RWDD1, RCOR3, PTPRD, MRPS35, ELSPBP1, SLC25A23, KAT5, HEXIM2, CORO2A, ADPGK, LRFN2, CD55, RNF43, GID4, DTNA, ATPAF2, IRF9, HEXIM1, SDHAF1, NRSN2, SAYSD1, NUP133,
MGAT1, KLHL32, ING4, TMEM87B, STK40, ZNF687, PKM, CCT2, ZNF593, MRPL4, LSG1, C1orf232, ARHGEF7, ALG10B, ZFHX4, TBL3, ZNF227, TRUB2, COQ4, ZNF391, THUMPD3, ALG10, USP16, CBX4, AGL,
ZNF546, SCARB1, PRR19, PAFAH1B3, LTN1, FIGN, AARS2, TACO1, STXBP3, TNFRSF12A, BORCS7, TBC1D5, PRUNE2, PDE8A, COA6, BTN3A2, VTA1, TMEM37, OBSL1, NMBR, INHA, ZNF385B, USP36, PPM1D, EXD2,
INTS7, DTL, C15orf61, MRPL21, IGHMBP2, RSPH4A, RNPS1, PPP4R3A, CAP1, ARG2, VIM, STX12, MAP2K1, DUS1L, LBX1, HIF1AN, DOHH, SYNPO2, SAR1B, PKIG, MAPRE2, ODAD2, EXO1, VPS54, SPEF2,
RPLP1, REV3L, NUP107, INTS12, GSTCD, EDC3, CCNC, ETS2, PRRG2, PGAP1, NOSIP, CWC25, ATP23, SOX12, PDAP1, KCTD15, EIF2B3, BUD31, ZNF219, TOMM40, FLCN, CSTF1, CCDC107, AURKA, ZNF226,
ZNF221, HACL2, ZNF527, SEC23B, DUS3L, TSNAX, TSHZ3, SIRT5, TOP3B, SCN1B, RBSN, GPATCH1, ANKRD13C, ZSWIM9, LIG1, ATF3, TTI2, TRIP12, MICU1, FBXO36, DNAJC18, CHD4, B3GALNT2, PPFIA3, FAM133B,
C19orf73, MRPL40, IST1, HIRA, GGPS1, ARID4B, ARHGEF2, FCHSD2, CCT8, TIGD1, KMT2B, GALK2, EIF4E2, DHX8, COPS2, AHI1, THUMPD1, SH3GL3, HEMK1, WDR83OS, WDR83, RBM34, USP9X, HOXC4, ANK1,
SCN3B, ASNS, PKNOX1, PPARGC1A, MDM4, OGT, INTS2, ANO6, SSNA1, NOTCH2NLA, JOSD2, HOXC6, ANAPC2, DCLRE1B, AP4B1, RPLP0, MAN1A1, ECI1, OTULIN, HIRIP3, GRPEL2, YAP1, UBOX5, NUBP1, FASTKD5,
SREBF2, PHF5A, OGDH, ACO2, ARHGAP19, ADSL, SLC35A1, PLEKHG4B, NEUROG1, KCTD5, ULBP1, SPATA24, SARS2, MRPS12, MRPL44, FBXO31, SEC13, AVPI1, STING1, SMARCC2, PSMD3, IKZF5, C10orf88, BHLHE40, ACADSB,
MYO3A, MRPS23, XBP1, SLC35A3, MC1R, KIFC3, ANO8, YY1AP1, DAP3, CENPN, ZNF76, TADA1, HPS5, GTF2H1, TES, LAMTOR5, KPTN, ZFP14, MCC, ZNF555, STOML2, SCAND1, CIC, ATP9B, TAOK1,
RPS29, RAB5IF, PARP1, PARK7, ANKRD36, STX6, SLC39A3, RAD51AP1, HERC5, FYN, CCNT1, FERRY3, AGK, FAM20C, COMMD4, ADAM15, SVOP, SPNS1, RINL, PNP, MIB2, CDC73, TIMM22, SPRYD7, EIF4A2,
CSE1L, STARD4, NSA2, GFM2, EPHX4, DMAC2, UCP2, POLR3F, POC1B-GALNT4, DZANK1, TARDBP, SPHK2, RPL18, MITD1, CEBPG, PAK1, GRHL3, KCTD13, POLD1, IFT38, ADGRL1, HSPA9, GPR39, AHCYL1, SMN2,
SMN1, PRC1, PNPLA8, PEF1, NDUFB1, MDC1, CPSF2, CACNB3, ASAH1, SUGCT, PRDX1, MPLKIP, PFKM, NUDT15, MYH7B, GSS, CREBL2, ZNF793, ZNF260, SMURF1, IBA57, DCXR, TRIAP1, THNSL1, SNRNP35,
MYL6, BNIP1, ATF7-NPFF, ATF7, HOXC5, GINS3, ZNF195, SREBF1, DNM1L, DIAPH1, CASP7, WDR11, SLC35B2, RBM8A, PSMC4, NDUFB2, ZKSCAN3, STT3B, ASCC1, ANAPC16, TAF3, SSC5D, SPDYE14, SPDYE10, ZNF585B,
FDXACB1, CFAP68, SEMA6D, RPS3A, NTMT1, HPSE, E4F1, ANGEL1, POLR3G, PINX1, MBLAC2, HMGA1, CREB3L2, TRAF4, TAF9, SMDT1, SLC38A1, RAD17, MCRS1, FIS1, CMTM3, AK6, SLC44A1, PPIL1, NDUFAF1
